Organism: Homo sapiens
Source: miEAA, NPInter mature

microRNAs (14):
hsa-miR-532-3p, hsa-miR-216a-3p, hsa-miR-5195-3p, hsa-miR-1249-3p, hsa-miR-329-3p, hsa-miR-129-5p, hsa-miR-382-5p, hsa-miR-3681-3p, hsa-miR-152-3p, hsa-miR-145-3p, hsa-miR-199a-5p, hsa-miR-129-2-3p, hsa-miR-199b-5p, hsa-miR-362-5p

microRNA set: CTD-2530N21.4
